limb ischemia
Mus musculus, Alliance of Genome Resources disease annotations

An ischemia that is characterized by low blood supply to tissues in the limb due to interruption in the arterial blood supply.

Identifier: DOID:0050852
Parent terms: is a ischemia
Evidence codes: IEA electronic annotation

Associated genes (17):
- Cs (citrate synthase): implicated via orthology, IEA based on Cs (Rno)
- Csf3 (colony stimulating factor 3 (granulocyte)): implicated via orthology, IEA based on CSF3 (Hsa)
- Csl (citrate synthase like): implicated via orthology, IEA based on Cs (Rno)
- Dll4 (delta like canonical Notch ligand 4): implicated via orthology, IEA based on DLL4 (Hsa)
- Epo (erythropoietin): implicated via orthology, IEA based on EPO (Hsa)
- Etv2 (ets variant 2): implicated via orthology, IEA based on ETV2 (Hsa)
- Fgfr1 (fibroblast growth factor receptor 1): marker via orthology, IEA based on Fgfr1 (Rno)
- Gpt (glutamic pyruvic transaminase, soluble): marker via orthology, IEA based on Gpt (Rno)
- Grk2 (G protein-coupled receptor kinase 2): implicated via orthology, IEA based on Grk2 (Rno)
- Hgf (hepatocyte growth factor): implicated via orthology, IEA based on HGF (Hsa)
- Hif1a (hypoxia inducible factor 1, alpha subunit): marker via orthology, IEA based on Hif1a (Rno)
- Hmox1 (heme oxygenase 1): implicated via orthology, IEA based on Hmox1 (Rno)
- Itgam (integrin alpha M): marker via orthology, IEA based on ITGAM (Hsa)
- Nos3 (nitric oxide synthase 3, endothelial cell): implicated via orthology, IEA based on NOS3 (Hsa), Nos3 (Rno) | marker via orthology, IEA based on Nos3 (Rno)
- Ppbp (pro-platelet basic protein): marker via orthology, IEA based on PPBP (Hsa)
- Ptgis (prostaglandin I2 (prostacyclin) synthase): implicated via orthology, IEA based on PTGIS (Hsa), Ptgis (Rno)
- Vegfa (vascular endothelial growth factor A): implicated via orthology, IEA based on Vegfa (Rno)
